# lindane BOSS

Organism: Homo sapiens
Source: Enrichr library DSigDB
Set type: genes related to a drug: targets, kinase assay hits, perturbation signatures and literature links
Resource: http://tanlab.ucdenver.edu/DSigDB/DSigDBv1.0/

Genes (24):
- ACHE (acetylcholinesterase (Yt blood group))
- APOBEC3G (apolipoprotein B mRNA editing enzyme catalytic subunit 3G)
- ATP1B1 (ATPase Na+/K+ transporting subunit beta 1)
- BBS9 (Bardet-Biedl syndrome 9)
- CBLL2 (Cbl proto-oncogene like 2)
- CHRM1 (cholinergic receptor muscarinic 1)
- CHRM5 (cholinergic receptor muscarinic 5)
- CUL5 (cullin 5)
- CYP19A1 (cytochrome P450 family 19 subfamily A member 1)
- CYP2C8 (cytochrome P450 family 2 subfamily C member 8)
- DDT (D-dopachrome tautomerase)
- ESR1 (estrogen receptor 1)
- GPX1 (glutathione peroxidase 1)
- HOXD13 (homeobox D13)
- KRT5 (keratin 5)
- KRT6B (keratin 6B)
- LDHA (lactate dehydrogenase A)
- MRGPRX1 (MAS related GPR family member X1)
- NR1I2 (nuclear receptor subfamily 1 group I member 2)
- PAH (phenylalanine hydroxylase)
- PALLD (palladin, cytoskeletal associated protein)
- PMP2 (peripheral myelin protein 2)
- PPARD (peroxisome proliferator activated receptor delta)
- SLC7A1 (solute carrier family 7 member 1)
